# regulation of protein localization (GO:0032880)

Organism: Caenorhabditis elegans
Source: WormEnrichr library GO Biological Process AutoRIF Predicted zscore
Set type: genes predicted for the term from their co-expression with genes already linked to it

Genes (200):
nhr-4, unc-41, K10C3.4, syd-9, lin-17, rgs-6, set-16, unc-16, cfi-1, lst-6, unc-1, cutl-26, che-3, unc-86, daf-1, ptp-1, F54E4.3, inx-1, cls-3, unc-13, B0198.3, cbp-1, bam-2, Y39G10AR.11, DH11.5,
Y73F8A.5, ncx-3, mig-39, lgc-39, acy-1, cam-1, syg-2, ddr-2, madd-2, unc-14, dop-5, nrx-1, sax-3, vab-3, cpna-5, F10E7.9, shn-1, unc-103, ten-1, rig-1, sad-1, sma-9, ceh-6, Y54G2A.26, dpy-21,
R04E5.8, ctbp-1, egl-27, cdka-1, grk-1, olrn-1, nhl-3, W03G11.4, Y43F8C.3, K05F1.6, dgk-1, hmr-1, F57A8.1, T04C9.1, unc-26, unc-44, rpi-2, egl-2, unc-79, ttx-1, C35E7.4, ckr-2, vab-15, C14A11.2, frm-3,
let-526, syd-1, daf-5, mpz-1, mfsd-6, F28E10.1, unc-36, nca-2, jac-1, zfp-1, anoh-2, plx-1, daf-4, sol-1, unc-53, hst-3.2, H10E21.5, dgk-3, mapk-15, mig-38, F25F8.1, zfh-2, M02E1.1, che-12, ptp-3,
jnk-1, rpm-1, spc-1, sup-37, trk-1, dip-2, dsh-1, nlr-1, gogo-1, F47G4.4, dlg-1, cdh-9, marc-5, vab-1, magi-1, gpa-7, C05E11.3, slo-1, ddr-1, daf-19, unc-2, unc-10, rbf-1, lin-14, glc-3,
K09F5.6, unc-70, unc-80, dep-1, exc-7, ZK265.7, ncam-1, toca-1, unc-7, bug-1, ldb-1, madd-4, max-1, egl-30, miz-1, gbb-1, sax-7, jip-1, unc-73, M03C11.1, W06H8.6, hda-4, atgp-1, rig-3, nhr-1,
rgs-1, plx-2, pqn-41, syg-1, Y67D8C.9, F07C6.4, apa-2, unc-33, aex-3, F54C8.6, Y64G10A.7, pitp-1, daf-3, zag-1, F33G12.6, plc-1, F07A5.4, lad-2, fmi-1, fmil-1, T28D6.4, tol-1, Y97E10AR.1, unc-18, zoo-1,
syd-2, lrch-1, wdfy-3, dyn-1, mab-20, egl-19, pac-1, C29H12.6, cest-19, set-19, ccb-1, F53C3.5, toe-4, twk-2, pkc-1, lin-59, F26F12.3, gpb-1, qui-1, agr-1, ZK287.1, jmjd-3.1, sipa-1, C11E4.6, snx-27
